Organism: Rattus norvegicus
Source: miEAA, miRWalk GO mature

microRNAs (6):
- rno-miR-15a-5p
- rno-miR-208a-3p
- rno-miR-494-3p
- rno-miR-16-5p
- rno-miR-34a-5p
- rno-miR-322-5p

microRNA set: GO0031100 organ regeneration
